Organism: Saccharomyces cerevisiae S288C
Source: Gene Ontology annotations
Aspect: biological process
Evidence codes: IEA electronic annotation; IMP mutant phenotype

Genes annotated directly (2):
- BTN2 (Btn2p): involved in, IMP PMID:11053386; IMP PMID:15701790
- NHX1 (bifunctional K:H/Na:H antiporter NHX1): involved in, IEA

Further genes annotated to more specific terms (34):
PMA2, MEH1, YPR170W-B, VMA1, PFK1, VPH2, VMA5, YHC3, VMA13, RRG1, RAV2, VPS3, VPH1, RAV1, VOA1, SKP1, PFK2, VMA9, VPS45, VMA8, PMA1, VMA6, DBF2, STV1, ALY1,
VMA4, VMA7, VMA3, VMA16, VMA11, VMA10, VMA22, VMA2, ALY2

GO term: regulation of pH
Any process involved in the maintenance of an internal equilibrium of hydrogen ions, thereby modulating the internal pH, within an organism or cell.
Identifier: GO:0006885
Synonyms: hydrogen ion homeostasis
Parent terms: is a monoatomic cation homeostasis; is a biological regulation
Child terms with annotated genes: regulation of intracellular pH (35)
